Organism: Mus musculus
Source: Enrichr library MGI Mammalian Phenotype Level 4 2024
Set type: genes associated with a phenotype
Resource: http://www.informatics.jax.org/

Genes (265):
a, Abca7, Abhd17c, Actn4, Adamts1, Adamts6, Adarb2, Adnp2, Aff4, Ambn, Amtn, Anxa1, Apcdd1, Aprt, Arid1b, Arid5b, Asic2, Atl3, Atmin, B3galt2, Baz2a, Bcar3, Bcl2, Bex3, Bicc1,
Bmp4, Bmp7, Bmper, Brd2, Bst2, C1ORF116, C1qtnf1, Cacna1c, Cacna2d2, Cand1, Cartpt, Casp2, Casp8, Ccdc198, Ccno, Cdca7l, Cdk13, Cep55, Cfd, Chmp2b, Chordc1, Chrna2, Chrnd, Chst2, Cirsr,
Clca2, Clcnka, Cnr2, Col4a3, Col4a4, Crb3, Crim1, Crlf2, Crmp1, Cthrc1, Cx3cr1, Cxadr, Cysltr1, Dchs1, Dhcr7, Disc1, Dnmbp, Dpy19l1, Drgx, Duox2, Dusp8, Dync1li1, Eef1d, Emx2, Eng,
Eppin, Esrp1, Extl3, Fah, Fancd2, Fat4, Fer, Fgf10, Fgf20, Fgf7, Fgfr2, Fgl2, Foxc2, Foxd1, Foxd2, Fras1, Fsd2, Fstl1, Fzd4, G2e3, Garem1, Gdf11, Gdnf, Ghr, Gng13,
Gnpda1, Gnptab, Gnptg, Gp2, Gpc2, Grik3, Grip1, H13, Haao, Hells, Hhipl1, Hnf4g, Hoxa4, Hpse2, Hs3st5, Iglon5, Il17rc, Il9, Il9r, Ing4, Irf3, Itga3, Itga8, Kcnt1, Kdm1a,
Kdm3a, Kif13a, Kif26b, Kiss1r, Kl, Kpna2, Lama5, Lamp1, Lifr, Lmod3, Lmtk2, Lmx1b, Lox, Lrrk2, Luc7l, Maf, Mc3r, Mei4, Mgp, Mgst2, Mical2, Mid1, Mmachc, Mmp14, Mmp2,
Mocos, MORC2, Msi2, Psap, Mycn, Myom3, Naa10, Nav1, Nav2, Ncf1, Ncoa2, Nell1, Nexmif, Nog, Nol3, Nos3, Notch2, Npnt, Nt5e, Odf2l, Id3, Padi4, Parp4, Pax2, Pbx1,
Pcnt, Pdcd6ip, Pdgfb, Pebp1, Pfkfb2, Phkg1, Pi16, Pign, Pik3c2a, Pkdcc, Plekhf2, Pllp, Plxnb2, Plxnc1, Pof1b, Pou3f3, Ppia, Ppil1, Ppl, Ppm1n, Prl3d1, Psph, Ptgis, Ptgs2, Ptk7,
Ptp4a1, Ptpn14, Pttg1, Rac1, Rbm10, REN, Ret, Rfk, Ror1, S100a3, Sack1b, Sall1, Serping1, Setd5, Sgpl1, Six1, Six2, Slc29a3, Slc3a1, Xdh, Sowaha, Sox14, Sphk1, Spred3, Spz1,
Sra1, Ssr1, Stag1, Stat4, Stim1, Stx11, Sulf2, Syce2, TAAR3P, Tceal1, Tcf21, Tent5c, Tfap2b, Tgds, Thbs2, Thop1, Tiparp, Tle4, Tmem145, Tmem163, Tnfsf8, Tns2, Trappc1, Trh, Trim61,
Trp53inp2, Trpv5, Tspan32, Uox, Upf3b, Vegfa, Vstm2a, Wbp11, Wdfy3, Wdr62, Wipi1, Wnt11, Wnt9b, Wt1, ZNF234

Gene list: Small Kidney MP:0002989
